Organism: Homo sapiens
Source: Harmonizome dataset Pathway Commons Protein-Protein Interactions
Set type: interacting protein
Association: protein-protein associations from low-throughput or high-throughput protein-protein interaction data
Measurement: association by data aggregation

Genes (76):
- AFF1 (ALF transcription elongation factor 1)
- BPTF (bromodomain PHD finger transcription factor)
- CCNT1 (cyclin T1)
- CCNT2 (cyclin T2)
- CDK19 (cyclin dependent kinase 19)
- CDK8 (cyclin dependent kinase 8)
- CDK9 (cyclin dependent kinase 9)
- CHD1 (chromodomain helicase DNA binding protein 1)
- EAF1 (ELL associated factor 1)
- EAF2 (ELL associated factor 2)
- ELL (elongation factor for RNA polymerase II)
- ELL2 (elongation factor for RNA polymerase II 2)
- ELL3 (elongation factor for RNA polymerase II 3)
- GTF2A1 (general transcription factor IIA subunit 1)
- H3-4 (H3.4 histone, cluster member)
- ING1 (inhibitor of growth family member 1)
- ING2 (inhibitor of growth family member 2)
- KDM5A (lysine demethylase 5A)
- MED1 (mediator complex subunit 1)
- MED10 (mediator complex subunit 10)
- MED11 (mediator complex subunit 11)
- MED12 (mediator complex subunit 12)
- MED13 (mediator complex subunit 13)
- MED13L (mediator complex subunit 13L)
- MED14 (mediator complex subunit 14)
- MED15 (mediator complex subunit 15)
- MED16 (mediator complex subunit 16)
- MED17 (mediator complex subunit 17)
- MED18 (mediator complex subunit 18)
- MED19 (mediator complex subunit 19)
- MED20 (mediator complex subunit 20)
- MED21 (mediator complex subunit 21)
- MED23 (mediator complex subunit 23)
- MED25 (mediator complex subunit 25)
- MED26 (mediator complex subunit 26)
- MED27 (mediator complex subunit 27)
- MED28 (mediator complex subunit 28)
- MED29 (mediator complex subunit 29)
- MED31 (mediator complex subunit 31)
- MED4 (mediator complex subunit 4)
- MED6 (mediator complex subunit 6)
- MED7 (mediator complex subunit 7)
- MED8 (mediator complex subunit 8)
- MED9 (mediator complex subunit 9)
- PHF8 (PHD finger protein 8)
- POLR2A (RNA polymerase II subunit A)
- POLR2B (RNA polymerase II subunit B)
- POLR2C (RNA polymerase II subunit C)
- POLR2D (RNA polymerase II subunit D)
- POLR2E (RNA polymerase II, I and III subunit E)
- POLR2F (RNA polymerase II, I and III subunit F)
- POLR2G (RNA polymerase II subunit G)
- POLR2H (RNA polymerase II, I and III subunit H)
- POLR2I (RNA polymerase II subunit I)
- POLR2J (RNA polymerase II subunit J)
- POLR2L (RNA polymerase II, I and III subunit L)
- RELA (RELA proto-oncogene, NF-kB subunit)
- TAF1 (TATA-box binding protein associated factor 1)
- TAF10 (TATA-box binding protein associated factor 10)
- TAF11 (TATA-box binding protein associated factor 11)
- TAF12 (TATA-box binding protein associated factor 12)
- TAF13 (TATA-box binding protein associated factor 13)
- TAF15 (TATA-box binding protein associated factor 15)
- TAF1B (TATA-box binding protein associated factor, RNA polymerase I subunit B)
- TAF2 (TATA-box binding protein associated factor 2)
- TAF3 (TATA-box binding protein associated factor 3)
- TAF4 (TATA-box binding protein associated factor 4)
- TAF5 (TATA-box binding protein associated factor 5)
- TAF6 (TATA-box binding protein associated factor 6)
- TAF7 (TATA-box binding protein associated factor 7)
- TAF8 (TATA-box binding protein associated factor 8)
- TAF9 (TATA-box binding protein associated factor 9)
- TAF9B (TATA-box binding protein associated factor 9b)
- TBP (TATA-box binding protein)
- TTK (TTK protein kinase)
- UHRF2 (ubiquitin like with PHD and ring finger domains 2)

Gene list: TAF4B
TAF4b RNA polymerase II, TATA box binding protein (TBP)-associated factor, 105kDa. TATA binding protein (TBP) and TBP-associated factors (TAFs) participate in the formation of the TFIID protein complex, which is involved in initiation of transcription of genes by RNA polymerase II. This gene encodes a cell type-specific TAF that may be responsible for mediating transcription by a subset of activators in B cells. Three transcript variants encoding two different isoforms have been found for this gene. [provided by RefSeq, Jun 2014] (NCBI Entrez Gene Database, 6875)
Link: http://www.ncbi.nlm.nih.gov/gene/6875
